GO term: calcium:proton antiporter activity
Species: Macaca mulatta
Database: Gene Ontology annotations
Description: Enables the transfer of a solute or solutes from one side of a membrane to the other according to the reaction: Ca2+(in) + H+(out) = Ca2+(out) + H+(in).
Identifier: GO:0015369
Synonyms: calcium:hydrogen antiporter activity
Parent terms: is a calcium:monoatomic cation antiporter activity; is a metal cation:proton antiporter activity
Aspect: molecular function
Evidence codes: IBA biological aspect of ancestor; IEA electronic annotation

Genes annotated directly (2):
- GHITM (growth hormone inducible transmembrane protein): enables, IEA
- LETM1 (leucine zipper and EF-hand containing transmembrane protein 1): enables, IEA; IBA
